Organism: Mus musculus
Source: miEAA, miRBase Seed family mature

microRNAs (1):
- mmu-miR-7066-3p

microRNA set: CUACCCA
